Organism: Saccharomyces cerevisiae S288C
Source: Gene Ontology annotations
Aspect: molecular function
Evidence codes: EXP inferred from experiment; IBA biological aspect of ancestor; IDA direct assay; IEA electronic annotation; IMP mutant phenotype; IPI physical interaction

Genes annotated directly (33):
- ATG13 (serine/threonine protein kinase regulatory subunit ATG13): enables, IMP (has input ChEBI:28874) PMID:31352862; IPI with ChEBI:28874 PMID:31352862
- ATG44 (mitofissin): enables, IDA (part of mitochondrial fission; part of mitophagy; occurs in mitochondrial intermembrane space) PMID:37192628
- COQ8 (protein kinase COQ8): enables, IDA PMID:27499294; IMP PMID:27499294
- COQ9 (ubiquinone biosynthesis protein COQ9): enables, IEA; IBA
- FIS1 (Fis1p): enables, IBA
- HES1 (oxysterol-binding protein related protein HES1): enables, IDA PMID:20008566; IEA
- HSP12 (lipid-binding protein HSP12): enables, EXP (has input ChEBI:60723) PMID:20797624; IDA PMID:20797624; IDA (has input ChEBI:72999) PMID:33485946
- IST2 (Ist2p): enables, IDA PMID:19453974
- KES1 (oxysterol-binding protein KES1): enables, IDA PMID:20008566; IMP PMID:20008566; IEA
- LSP1 (lipid-binding protein LSP1): enables, IDA PMID:22123866; IEA
- MDM12 (ERMES complex subunit MDM12): enables, IEA
- MDM34 (ERMES complex subunit MDM34): enables, IEA
- MFI2 (Mfi2p): enables, IDA (part of mitophagy; part of mitochondrial membrane fission; occurs in mitochondrial outer membrane) PMID:41530540
- MIC60 (Mic60p): enables, IDA (part of cristae formation; part of membrane bending) PMID:28254827
- MMM1 (ERMES complex subunit MMM1): enables, IEA; IBA
- NBP1 (Nbp1p): enables, IDA PMID:21785410
- NVJ2 (Nvj2p): enables, IDA PMID:22250200; IEA; IBA
- OSH2 (oxysterol-binding protein related protein OSH2): enables, IDA PMID:20008566; IEA
- OSH3 (oxysterol-binding protein related protein OSH3): enables, IDA PMID:20008566; IEA
- OSH6 (oxysterol-binding protein OSH6): enables, IDA PMID:20008566; IEA
- OSH7 (oxysterol-binding protein related protein OSH7): enables, IDA PMID:20008566; IEA
- PIL1 (lipid-binding protein PIL1): enables, IDA PMID:22123866; IEA
- RVS161 (amphiphysin-like protein RVS161): contributes to, IDA PMID:20610658; IDA PMID:27093085; IBA
- RVS167 (amphiphysin): contributes to, IDA PMID:20610658; IDA PMID:27093085; IMP PMID:27093085; IBA
- SHE2 (She2p): enables, IDA PMID:24056370
- SLA1 (cytoskeletal protein-binding protein SLA1): enables, IDA (part of cargo adaptor activity) PMID:40374776
- SNF8 (ESCRT-II subunit protein SNF8): enables, EXP PMID:15469844
- SWH1 (oxysterol-binding protein related protein SWH1): enables, IDA PMID:20008566; IEA
- TCB1 (tricalbin): enables, IDA PMID:15049706; IEA; IBA
- TCB2 (tricalbin): enables, IDA PMID:22250200; IEA; IBA
- TCB3 (Tcb3p): enables, IDA PMID:15049706; IEA; IBA
- UPS1 (Ups1p): enables, EXP PMID:26235513
- VPS13 (membrane morphogenesis protein VPS13): enables, IDA PMID:28334785

Further genes annotated to more specific terms (116):
YAP1802, CCZ1, SEC18, OPI1, BEM1, TUP1, ARC1, ENT1, CDC11, ACB1, SSO1, MRS2, SSO2, SPO14, GIC2, HOF1, VPH1, MMR1, PIB2, GGA2, TEL1, MVP1, VPS501, NPC2, SIP18,
PDR17, NCR1, PEX30, AVO1, SEC3, BEM3, SLA2, NUP60, ATG18, SVF1, PFY1, TIM12, KCC4, SNX3, TFS1, SNX41, BOI2, CDC3, FAB1, LAM6, LAM4, ATG20, SHO1, ENT2, VPS74,
EXO70, ROM2, PEP7, ATG2, MGM1, VPS5, ADA2, YPT35, POX1, YKL091C, ENT5, SPO20, SEC2, PRY1, YLR179C, SLM1, ENT3, OPY1, STE5, ENT4, VPS27, DRS2, EGD2, BZZ1, YAP1801,
IVY1, BOI1, YSP2, CDC33, SNR191, PET9, ATG8, HSV2, ATG27, NUP53, PDR16, CDC12, ASM4, TFB1, GCV3, MON1, CDC10, VPS36, RGD1, STV1, NVJ3, MSS4, GLE1, CHM7, CYC1,
NUM1, LAM5, NSP1, MDM1, PMP3, SPF1, CAM1, VPS17, AGE1, ATG21, PIB1, SNX4, VAM7, PRY2, CAJ1, PCT1

GO term: lipid binding
Binding to a lipid.
Identifier: GO:0008289
Parent terms: is a binding
Child terms with annotated genes: steroid binding (17); fatty acid binding (3); phospholipid binding (110); sphingolipid binding (3); fatty acid derivative binding (1)
